GO term: cell population proliferation
Species: Sus scrofa
Database: Gene Ontology annotations
Description: The multiplication or reproduction of cells, resulting in the expansion of a cell population.
Identifier: GO:0008283
Parent terms: is a cellular process
Child terms with annotated genes: inner cell mass cell proliferation (1); trophectodermal cell proliferation (1); growth plate cartilage chondrocyte proliferation (3); mesenchymal cell proliferation (9); glial cell proliferation (8); muscle cell proliferation (6); osteoblast proliferation (2); chondrocyte proliferation (4); germ cell proliferation (1); epithelial cell proliferation (33); myoblast proliferation (1); neural precursor cell proliferation (27); fat cell proliferation (1); leukocyte proliferation (26); hair follicle cell proliferation (2); cell proliferation in bone marrow (1); stem cell proliferation (16); cell proliferation involved in kidney development (7); Leydig cell proliferation (1); cell proliferation involved in heart valve development (1)
Aspect: biological process
Evidence codes: IEA electronic annotation; ISS sequence or structural similarity

Genes annotated directly (1):
- ENPEP (glutamyl aminopeptidase): involved in, ISS

Genes annotated directly: involved in, IEA (39):
IL6ST, MELK, BRAT1, OSM, NAA60, USPL1, ANKRD45, THPO, FBXW8, POC1B, FOXC1, LIFR, RHBDF1, DLX5, DDX41, SACK1A, TBCK, MVP, SCRIB, CHRD, ROR1, TYK2, SIX2, CRK, OGFOD1,
CSF1R, ATAD5, BOP1, OTUD6B, SACK1D, KANK1, ERBB2, SACK1B, MRPS27, ALKBH3, NELFB, USP13, SDCBP2, MAP4K1

Further genes annotated to more specific terms (130):
- RASGRP1 (RAS guanyl releasing protein 1)
- CD34 (CD34 molecule)
- WNT16 (Wnt family member 16)
- OSR1 (odd-skipped related transcription factor 1)
- ARHGEF2 (Rho/Rac guanine nucleotide exchange factor 2)
- EPHA2 (EPH receptor A2)
- CD40LG (CD40 ligand)
- NFKBIZ (NFKB inhibitor zeta)
- NFIB (nuclear factor I B)
- EMP2 (epithelial membrane protein 2)
- LOC106504268 (protein kinase cAMP-dependent X-linked catalytic subunit)
- NOX5 (NADPH oxidase 5)
- ID2 (inhibitor of DNA binding 2)
- DMRT1 (doublesex and mab-3 related transcription factor 1)
- MSN (moesin)
- NES (nestin)
- RNF43 (ring finger protein 43)
- ELF4 (E74 like ETS transcription factor 4)
- BGLAP (bone gamma-carboxyglutamate protein)
- EBI3 (Epstein-Barr virus induced 3)
- GPC3 (glypican 3)
- KLK8 (kallikrein related peptidase 8)
- EREG (epiregulin)
- IL34 (interleukin 34)
- NUMB (NUMB endocytic adaptor protein)
- CFAP100 (cilia and flagella associated protein 100)
- HSPD1 (heat shock protein family D (Hsp60) member 1)
- CTPS1 (CTP synthase 1)
- TEK (TEK receptor tyrosine kinase)
- SOX11 (SRY-box transcription factor 11)
- CD70 (CD70 molecule)
- STAT1 (signal transducer and activator of transcription 1)
- ATF2 (activating transcription factor 2)
- EPHB1 (EPH receptor B1)
- MUS81 (MUS81 structure-specific endonuclease subunit)
- MSX1 (msh homeobox 1)
- DIPK2A (divergent protein kinase domain 2A)
- ACE (angiotensin I converting enzyme)
- MEF2C (myocyte enhancer factor 2C)
- FGF4 (fibroblast growth factor 4)
- F2RL1 (F2R like trypsin receptor 1)
- ERN1 (endoplasmic reticulum to nucleus signaling 1)
- DDR2 (discoidin domain receptor tyrosine kinase 2)
- KRT2 (keratin 2)
- THAP1 (THAP domain containing 1)
- YAP1 (Yes1 associated transcriptional regulator)
- WNT2B (Wnt family member 2B)
- ZPR1 (ZPR1 zinc finger)
- DLX3 (distal-less homeobox 3)
- BLOC1S2 (biogenesis of lysosomal organelles complex 1 subunit 2)
- WNT7A (Wnt family member 7A)
- SHH (sonic hedgehog signaling molecule)
- HMGA2 (high mobility group AT-hook 2)
- SLAMF1 (signaling lymphocytic activation molecule family member 1)
- SLC26A2 (solute carrier family 26 member 2)
- CLU (clusterin)
- WNT10B (Wnt family member 10B)
- FGF10 (fibroblast growth factor 10)
- ATOH8 (atonal bHLH transcription factor 8)
- ARIH2 (ariadne RBR E3 ubiquitin protein ligase 2)
- SOX9 (SRY-box transcription factor 9)
- EML1 (EMAP like 1)
- NRARP (NOTCH regulated ankyrin repeat protein)
- FGF7 (fibroblast growth factor 7)
- IL6 (interleukin 6)
- PCYT1A (phosphate cytidylyltransferase 1A, choline)
- YTHDF2 (YTH N6-methyladenosine RNA binding protein F2)
- AKNA (AT-hook transcription factor)
- NF2 (NF2, moesin-ezrin-radixin like (MERLIN) tumor suppressor)
- PLXNB2 (plexin B2)
- SIX3 (SIX homeobox 3)
- SERPINB1 (serpin family B member 1)
- WNT1 (Wnt family member 1)
- PTPRC (protein tyrosine phosphatase receptor type C)
- TRNP1 (TMF1 regulated nuclear protein 1)
- WNT3A (Wnt family member 3A)
- FAP (fibroblast activation protein alpha)
- ANG (angiogenin)
- WNT2 (Wnt family member 2)
- LOXL2 (lysyl oxidase like 2)
- CCN3 (cellular communication network factor 3)
- NPPC (natriuretic peptide C)
- SQSTM1 (sequestosome 1)
- CSF1 (colony stimulating factor 1)
- SOX5 (SRY-box transcription factor 5)
- TGFBR1 (transforming growth factor beta receptor 1)
- FGL1 (fibrinogen like 1)
- SFRP2 (secreted frizzled related protein 2)
- TEAD3 (TEA domain transcription factor 3)
- BMP10 (bone morphogenetic protein 10)
- TNFSF18 (TNF superfamily member 18)
- CDH13 (cadherin 13)
- ATF5 (activating transcription factor 5)
- GJA1 (gap junction protein alpha 1)
- CLEC12B (C-type lectin domain family 12 member B)
- MEGF10 (multiple EGF like domains 10)
- NUMBL (NUMB like endocytic adaptor protein)
- HEATR1 (HEAT repeat containing 1)
- WNT5A (Wnt family member 5A)
- PDGFRB (platelet derived growth factor receptor beta)
- WNT3 (Wnt family member 3)
- KIF14 (kinesin family member 14)
- SOX4 (SRY-box transcription factor 4)
- NOTCH1 (notch receptor 1)
- NPR2 (natriuretic peptide receptor 2)
- DISC1 (DISC1 scaffold protein)
- BMP7 (bone morphogenetic protein 7)
- KCNA1 (potassium voltage-gated channel subfamily A member 1)
- OR51E2
- TRIM71 (tripartite motif containing 71)
- TGFA (transforming growth factor alpha)
- GAPT (GRB2 binding adaptor protein, transmembrane)
- TWIST1 (twist family bHLH transcription factor 1)
- TREM2 (triggering receptor expressed on myeloid cells 2)
- RHBDF2 (rhomboid 5 homolog 2)
- FERMT1 (FERM domain containing kindlin 1)
- SCRG1 (stimulator of chondrogenesis 1)
- TGFB2 (transforming growth factor beta 2)
- ETV6 (ETS variant transcription factor 6)
- CD19 (CD19 molecule)
- CER1 (cerberus 1, DAN family BMP antagonist)
- FIGNL1 (fidgetin like 1)
- ZNRF3 (zinc and ring finger 3)
- BMP2 (bone morphogenetic protein 2)
- NMB (neuromedin B)
- VAV1 (vav guanine nucleotide exchange factor 1)
- TRIM3 (tripartite motif containing 3)
- DCT (dopachrome tautomerase)
- PCM1 (pericentriolar material 1)
- CD79A (CD79a molecule)
